Organism: Homo sapiens
Source: Enrichr library Jensen COMPARTMENTS
Set type: proteins located in a subcellular compartment
Resource: http://compartments.jensenlab.org/

Genes (10):
- ACER3 (alkaline ceramidase 3)
- CLPB (ClpB family mitochondrial disaggregase)
- DECR1 (2,4-dienoyl-CoA reductase 1)
- LY6E (lymphocyte antigen 6 family member E)
- MTRR (5-methyltetrahydrofolate-homocysteine methyltransferase reductase)
- PRDX2 (peroxiredoxin 2)
- PRDX3 (peroxiredoxin 3)
- PRDX5 (peroxiredoxin 5)
- RSPH1 (radial spoke head component 1)
- TXNL4B (thioredoxin like 4B)

Gene list: Alkyl hydroperoxide reductase complex
